Organism: Homo sapiens
Source: Probes & Drugs

Targets (4):
- SIGMAR1 (sigma receptor chaperone 1): biochemical pActivity 7.68
- SLC6A2 (solute carrier family 6 member 2): biochemical pActivity 4.71
- SLC6A3 (solute carrier family 6 member 3): biochemical pActivity 4.89
- SLC6A4 (solute carrier family 6 member 4): biochemical pActivity 4.28

Compound: PD242278
